# GOBP_HETEROCHROMATIN_ORGANIZATION

Organism: Mus musculus
Source: MSigDB 2026.2.Mm, GO biological process

heterochromatin organization

Members (192):
5430402P08Rik, Arb2a, Asb7, Atf7ip, Atrx, Bahd1, Bap1, Baz1a, Baz2a, Baz2b, Bcl6, Bend3, Bmi1, Brca1, Cbx1, Cbx3, Cbx5, Cbx8, Cdan1, Cdk1, Cdk2, Cdyl, Cenpv, Cfdp1, Ctcf,
Daxx, Ddx4, Dicer1, Dmrtc2, Dnmt1, Dnmt3a, Dnmt3b, Dnmt3l, Dot1l, Eed, Ehmt1, Ehmt2, Elane, Eri1, Eri2, Eri3, Ezh1, Ezh2, Firre, Fkbp6, G2e3, Gm52993, H1f0, H1f2, H1f9,
H2ab1, H2ab2, H2ab3, H2ac10, H2ac11, H2ac12, H2ac13, H2ac15, H2ac20, H2ac21, H2ac22, H2ac23, H2ac24, H2ac25, H2ac4, H2ac6, H2ac7, H2ac8, H2aj, H2al1a, H2al1b, H2al1j, H2al1k, H2al1o, H2al2a,
H2ap, H2ax, H2az1, H2az2, Hat1, Hdac1, Hdac2, Hdac3, Hdac8, Hells, Hm629797, Hmga2, Hmgb1, Hnrnpk, Hnrnpu, Hotair, Hp1bp3, Jarid2, Kat8, Kdm5a, Kmt2a, Kmt2b, Kmt2d, Kmt5a, L3mbtl1,
Lbr, Lmna, Lmnb1, Lmnb2, Loxl2, Lrif1, Macroh2a1, Macroh2a2, Mael, Mbd1, Mbd2, Mbd3, Mbd3l1, Mecom, Mecp2, Mettl3, Mis18a, Morc1, Morc2a, Morc2b, Mov10l1, Mphosph8, Mthfr, Ncor2, Nrde2,
Padi4, Pcgf3, Pcgf5, Phf2, Phf8, Piwil1, Piwil2, Piwil4, Pphln1, Ppm1d, Prdm14, Prdm16, Rb1, Rbm15, Rbm15b, Resf1, Rif1, Rlf, Rlim, Rrp8, Rsf1, Scmh1, Setd7, Setdb1, Setdb2,
Sin3a, Sirt1, Sirt2, Sirt6, Smarca1, Smarca2, Smarca4, Smarca5, Smarcad1, Smchd1, Smyd5, Snai1, Spen, Spin1, Spocd1, Spty2d1, Suv39h1, Suv39h2, Suz12, Tasor, Tdrd1, Tdrd12, Tdrd3, Tdrd5, Tdrd9,
Tex15, Tnp1, Tnrc18, Tpr, Trim28, Trip12, Ubr2, Ubr5, Ubtf, Uhrf1, Uty, Wdhd1, Ythdc1, Zfp512, Zfp512b, Zfy2, Znfx1

Exact source: GO:0070828
